Organism: Sus scrofa
Source: Gene Ontology annotations
Aspect: cellular component
Evidence codes: IEA electronic annotation

Genes annotated directly (1):
- MYBPHL (myosin binding protein H like): located in, IEA

Further genes annotated to more specific terms (19):
ACTA1, FRMD4B, LMOD1, LMOD2, MYBPC3, PVALEF, TMOD1, TMOD2, TMOD3, TMOD4, TNNC1, TNNC2, TNNI1, TNNI2, TNNI3, TNNT1, TNNT2, TNNT3, TRIM32

GO term: myofilament
Any of the smallest contractile units of a myofibril (striated muscle fiber).
Identifier: GO:0036379
Synonyms: striated muscle filament
Parent terms: is a cellular anatomical structure; part of myofibril
Child terms with annotated genes: striated muscle myosin thick filament (2); striated muscle thin filament (17)
